# 16288009-SuppTable2

Organism: Homo sapiens
Source: Harmonizome dataset GeneSigDB Published Gene Signatures
Set type: PubMedID
Association: gene-PubMedID associations by PubMedID of publication reporting gene signature
Measurement: association by data aggregation

Genes (268):
RRBP1, ADAM22, ID3, DCX, KIF5C, CDR2, LITAF, ITM2A, RPS19, ATP1B3, ASTN2, IMPA2, CABP1, PTN, MAOB, TIAM1, IFI44, SIK1, IER2, CYP11A1, ATP2A2, KDELR3, PON3, CRYAB, SORBS2,
SAT1, ID4, NLGN1, GATA2, AP3B1, NR4A2, ABCA2, CGA, ATP8A1, GAS2L1, SYT17, ZFP36, IDI1, PCMT1, SFRP1, FILIP1L, FBN1, ENO2, ANO3, BLM, SREBF1, PLA2G4C, ALDH1A2, UPK3BL1, MYH11,
HBD, UBE2E3, CALM1, CYB5R1, VCAN, BHLHE40, ID1, CADM3, CKB, DLK1, CYFIP2, ETV5, KCNJ6, EPHB6, CDH2, SEC22B, LMO4, RGS16, SH3GL3, GH1, ABLIM3, FOLR1, CNIH1, ATP1B2, TLE2,
PLA2G1B, ENOSF1, GADD45B, JUNB, TCFL5, SLC8A2, GH2, GLCE, SEC61G, ALDH1A1, SLC22A4, ARID5B, CD99, DCLK1, LRIG1, NFASC, ZFP36L1, PLAGL1, BCL2, PITX2, VSNL1, BSCL2, NACAD, MSN, F3,
LGALS3, RUNDC3B, TM7SF2, HTATSF1, ATP2B1, SEMA5A, FAM171A1, FOXO1, MFAP3L, DOCK3, CALD1, BNIP3, NEUROD1, NBEAL1, TMEM158, MEG3, CSPG5, CLDN3, EFNB3, SIX3, PTPRC, BTG2, PTPRK, IGFBP3, IQCK,
KIAA1549L, NFIL3, PBX3, CSH1, LOXL1, SEZ6L, AMOT, KLK11, CREM, GTF3A, DNM3, KCNK3, PAK5, ADM, DDIT4, TSPO, LRRN3, SNAPC1, STC1, BRINP3, CDK18, IGSF1, DPYSL3, HIP1R, MYO10,
MAP1B, THBS2, FAIM2, DEPDC5, FUT9, ADGRL3, ID2, KCNA5, COL4A5, MAZ, ALDH2, TLN1, PRDX4, ADAM23, FOS, WEE1, RGS5, COLGALT2, SLC12A5, AGR2, RCAN1, H2AC19, SLC39A8, THBS4, CGB7,
AJAP1, INPP5F, ADCY1, NOTCH3, SELL, NNAT, RARRES2, COL2A1, FASN, CRABP1, CTSV, TMSB10, SNCB, GPC4, PIK3C2B, POMC, IDH1, TMT1A, SORL1, ADGRB2, BBOX1, NPAS2, CCL2, EPS8, ODC1,
EOLA2, HLF, CNN3, RPLP0, CD200, OLFM1, CLCNKA, ASCL1, SMPDL3A, ZNF804A, DHRS2, EZR, NR4A1, P4HB, MTHFD2, CCDC69, RCAN2, CX3CL1, CLIP3, LHB, MLLT11, GAS1, ITPR2, CLGN, ZFP36L2,
SYNGR1, DAP, GATA3, RPL4, SMARCD3, FADS2, CEBPD, CREB3L2, GNB3, FAM114A1, AMIGO2, LYZ, DUSP4, PITX1, HES1, POR, DLG5, CEL, GP1BB, NCDN, TRIM16L, HSPA2, PMAIP1, SPOCK3, ANGPT1,
NPTX2, NECTIN3, SERP1, PRL, ANXA2, GAL, CXCR4, CD55, H2BC21, NBL1, SLC23A2, FGFR1, ETV1, RLIG1, HEBP2, RGS2, FRMD4B, SLC39A7

Study: PMID:16288009
Link: http://genesigdb.org/genesigdb/signaturedetail.jsp?signatureId=16288009-SuppTable2
